# ELK1 (ETS transcription factor ELK1)

Organism: Homo sapiens
Source: ChEA3 tissue library, fibroblast
Content: genes co-expressed with the factor in samples of this tissue

Co-expressed genes (300):
MAPKAPK2, FBRS, ERF, TFE3, APH1A, CHTF8, TMEM184B, CIC, MLLT1, RAB5C, ATXN7L3, GNA11, PRKACA, MINK1, SCYL1, PPP6R1, TMEM250, ARHGDIA, SCAF1, ATN1, AP2A1, CEP170B, SYDE1, NELFB, FURIN,
SEC61A1, PPP1R9B, MAP7D1, NIBAN2, GRINA, RAB35, ZDHHC5, RAVER1, PIEZO1, IRAK1, TRAF7, AKT1, SKI, GNB2, P4HB, GRK2, ANAPC2, SEC16A, KIRREL1, INTS1, FKBP10, GNB1, SLC4A2, WDTC1, CIZ1,
CLPTM1, ABL1, GANAB, SBNO2, ZNF865, PHC2, TMEM259, KLF16, LASP1, WIZ, CHPF2, PPP1R18, TSC22D4, TBC1D9B, INPPL1, ISY1-RAB43, ANKRD52, REXO1, SDF4, HIRA, SELENON, SURF4, ZDHHC8, MGAT4B, PRRC2A,
ZBTB7B, DLST, GDI1, BAG6, PCNX3, RASA3, UBE2Z, RAI1, MGRN1, CDC42EP1, GNA12, USF2, ZNF598, CDC42BPB, ZC3H7B, RAPGEF1, HNRNPUL2-BSCL2, U2AF2, HGS, BCL9L, RAB11FIP5, PES1, GPR107, SENP3, ARHGAP23,
MYO9B, ATXN2L, SZRD1, GSK3A, ERGIC1, RAB11FIP3, PLXNB2, RIC8A, PTPA, CLSTN1, RPS6KA4, EIF4G1, PLXNA1, MGAT1, NACC1, LMF2, CENPB, BTBD2, YKT6, MMP14, GNAI2, PLEKHM2, CNOT12, SRC, DLG4,
PPP1R12C, MAN2B1, CANT1, NUCB1, NDST1, ATAD3A, SMG5, CD276, VAV2, HDGF, GALNT2, EXOC7, TEKTIP1, RAB1B, SCRIB, DGKZ, INF2, NFE2L1, TTYH3, RPTOR, ABCA2, BLTP2, POLR2A, UBALD1, DVL1,
PACS1, FLNA, STRN4, STX5, NSMF, CLIP2, LRFN4, CAPN15, CARM1, TAOK2, SLC38A10, USP20, PRR12, BCAR1, CRTC2, TNRC18, GBF1, MAST2, PPARD, UPF1, FAM168B, KIFC3, ADAM15, NCOR2, SLC2A4RG,
PRKCSH, RGP1, NLGN2, MPRIP, MTA1, EMILIN1, MYO1C, ABR, DVL3, RUSF1, PIP5K1C, CSNK1G2, FLII, ANXA6, FZR1, COL6A2, CCAR2, GIPC1, SUPT5H, CTDNEP1, ZNF777, LRRC59, SLC39A7, PTBP1, BAHCC1,
ELF4, SND1, HSF1, DAB2IP, PSMD3, MEF2D, PXN, SLC9A1, SAMD4B, ZYX, PI4KA, PHF1, PIK3R2, FKBP8, RARA, TSSK5P, TSPAN17, CAPN1, SRCAP, AP2A2, CMTR1, UBE3C, VARS1, SORBS3, ZNF512B,
SEC24C, TGFB1, KDELR1, LZTS2, SH3BP5L, UBA1, ZNF358, FSCN1, MOGS, ZMIZ2, RIN3, CLUH, SF1, ATP2A2, ADD1, EVI5L, MAZ, DGCR2, UBTF, TRIM8, MFN2, MRC2, GLYR1, RIPOR1, EML3,
YAP1, CTDSP1, MAFK, CTSZ, KLC2, RRBP1, RABL6, PLXND1, POFUT2, TNIP1, AKT1S1, MED24, TESK1, PTMS, ZFAND3, NPLOC4, EHBP1L1, PEX5, IQSEC1, GJD3, VPS37C, TBKBP1, XPO6, SF3A1, UBAP1,
TBC1D10B, WDR82, PHRF1, TRPC4AP, ARAP1, LAMP1, DAPK3, FBXW5, VASN, RXRB, SRPRA, CAVIN1, SGTA, TMEM127, PFKL, WDR45B, ACADVL, ARHGEF11, NADK, UBXN6, EDC4, TAB1, SEPTIN8, TXNDC5, SCARF2
